Organism: Homo sapiens
Source: TFLink, small- and large-scale evidence

Targets (13):
- BOD1 (biorientation of chromosomes in cell division 1)
- C1orf159 (chromosome 1 open reading frame 159)
- CCDC90B (coiled-coil domain containing 90B)
- CDCA3 (cell division cycle associated 3)
- CIAO3 (cytosolic iron-sulfur assembly component 3)
- DDX51 (DEAD-box helicase 51)
- GSPT1 (G1 to S phase transition 1)
- HDGF (heparin binding growth factor)
- NOC4L (nucleolar complex associated 4 homolog)
- PRCC (proline rich mitotic checkpoint control factor)
- RAD52 (RAD52 DNA repair protein)
- RAPGEF1 (Rap guanine nucleotide exchange factor 1)
- SEZ6L (seizure related 6 homolog like)

Transcription factor: TCOF1 (treacle ribosome biogenesis factor 1)
